Organism: Homo sapiens
Source: Harmonizome dataset GO Molecular Function Annotations 2025
Set type: molecular function
Association: gene-molecular function associations from curated gene annotations
Measurement: association by literature curation

Genes (50):
- ADRM1 (ADRM1 26S proteasome ubiquitin receptor)
- NLRC4 (NLR family CARD domain containing 4)
- AHSG (alpha 2-HS glycoprotein)
- THBS1 (thrombospondin 1)
- NDUFA13 (NADH:ubiquinone oxidoreductase subunit A13)
- PCSK1N (proprotein convertase subtilisin/kexin type 1 inhibitor)
- PZP (PZP alpha-2-macroglobulin like)
- TFPI (tissue factor pathway inhibitor)
- NCSTN (nicastrin)
- RENBP (renin binding protein)
- SERPINF2 (serpin family F member 2)
- ITIH2 (inter-alpha-trypsin inhibitor heavy chain 2)
- ITIH4 (inter-alpha-trypsin inhibitor heavy chain 4)
- PSMF1 (proteasome inhibitor subunit 1)
- SLPI (secretory leukocyte peptidase inhibitor)
- PSENEN (presenilin enhancer, gamma-secretase subunit)
- WFDC2 (WAP four-disulfide core domain 2)
- CST3 (cystatin C)
- CST7 (cystatin F)
- PSME1 (proteasome activator subunit 1)
- APH1A (aph-1A gamma-secretase subunit)
- MALT1 (MALT1 paracaspase)
- RECK (reversion inducing cysteine rich protein with kazal motifs)
- LGMN (legumain)
- LPA (lipoprotein(a))
- PSMD14 (proteasome 26S subunit, non-ATPase 14)
- SERPIND1 (serpin family D member 1)
- GBP5 (guanylate binding protein 5)
- ABCA2 (ATP binding cassette subfamily A member 2)
- PSME3 (proteasome activator subunit 3)
- ROCK2 (Rho associated coiled-coil containing protein kinase 2)
- SGPP2 (sphingosine-1-phosphate phosphatase 2)
- SPINK1 (serine peptidase inhibitor Kazal type 1)
- PI3 (peptidase inhibitor 3)
- SMR3A (submaxillary gland androgen regulated protein 3A)
- USP14 (ubiquitin specific peptidase 14)
- APH1B (aph-1B gamma-secretase subunit)
- SMR3B (submaxillary gland androgen regulated protein 3B)
- OPRPN (opiorphin prepropeptide)
- ERC2 (ELKS/RAB6-interacting/CAST family member 2)
- PROS1 (protein S)
- SPINK2 (serine peptidase inhibitor Kazal type 2)
- PSME2 (proteasome activator subunit 2)
- ITIH3 (inter-alpha-trypsin inhibitor heavy chain 3)
- SPINT2 (serine peptidase inhibitor, Kunitz type 2)
- GBP2 (guanylate binding protein 2)
- VSIR (V-set immunoregulatory receptor)
- CSTB (cystatin B)
- UCHL5 (ubiquitin C-terminal hydrolase L5)
- A2M (alpha-2-macroglobulin)

Gene list: endopeptidase regulator activity
Modulates the activity of a peptidase, any enzyme that hydrolyzes nonterminal peptide bonds in polypeptides. (Gene Ontology, GO_0061135)
Link: http://amigo.geneontology.org/amigo/term/GO:0061135
